Gene set: Broad forehead
Species: Homo sapiens
Database: Enrichr library DisGeNET
Set type: genes associated with a disease
Resource: https://www.disgenet.org

Genes (95):
BAZ1B, JAG1, GJA5, MAN2B1, WASHC5, FGF10, DEAF1, GPR101, SH2B1, ZIC1, CHST3, PTDSS1, NOTCH2, LRP5, GATA5, KIF7, PYCR1, PIGN, GDF1, ABCC8, LIMK1, IQSEC2, RAI1, PIK3CA, SH3PXD2B,
TCTN2, IFIH1, CDKL5, CKAP2L, TCF12, FLCN, NKX2-5, PEX3, COL2A1, POLE, CCDC22, SLC6A8, HBA2, RBM8A, KRAS, GATAD2B, NKX2-6, FAT4, ZFPM2, RLIM, AIP, TFAP2B, PPM1D, BRPF1, NFIA,
SUZ12, CHST14, KCNJ2, NSD1, CASK, GTF2IRD1, TWIST1, COL1A1, EED, ALDH18A1, HBA1, TBL2, KANSL1, MEF2C, CLIP2, FLII, FGFR2, UNC80, GATA4, AMMECR1, GATA6, RNF135, GTF2I, CITED2, FGD1,
LRP2, WAC, CCDC8, MBD5, CCBE1, CUL7, ADAMTS3, TBX1, COLEC11, RFC2, PTEN, ANTXR1, FGFR3, NRAS, ELN, FLNA, EZH2, OBSL1, ZBTB20, SLC25A24
